Organism: Nakaseomyces glabratus CBS 138
Source: Gene Ontology annotations
Aspect: cellular component
Evidence codes: IEA electronic annotation

Genes annotated directly (2):
- CAGL0G07403g: located in, IEA
- CAGL0K06325g: located in, IEA

GO term: nuclear inner membrane
The inner, i.e. lumen-facing, lipid bilayer of the nuclear envelope.
Identifier: GO:0005637
Synonyms: inner nuclear membrane; nucleus inner membrane
Parent terms: is a organelle inner membrane; is a nuclear membrane
